Organism: Drosophila melanogaster
Source: FlyBase gene groups

Members (2):
- Hrs (Hepatocyte growth factor regulated tyrosine kinase substrate)
- Stam (Signal transducing adaptor molecule)

Gene group: Escrt-0 complex (ESCRT-0)
Identifier: FBgg0000052
Parent terms: subgroup of Endosomal sorting complexes required for transport (ESCRT)
